Organism: Homo sapiens
Source: Harmonizome dataset DisGeNET Gene-Disease Associations
Set type: disease
Association: gene-disease associations curated from genetic association studies
Measurement: genetic association by data aggregation from genome-wide association and other genetic association studies

Genes (19):
- ANPEP (alanyl aminopeptidase, membrane)
- AR (androgen receptor)
- CAND1 (cullin associated and neddylation dissociated 1)
- COX8A (cytochrome c oxidase subunit 8A)
- EMD (emerin)
- FHL1 (four and a half LIM domains 1)
- HSPA8 (heat shock protein family A (Hsp70) member 8)
- LEMD3 (LEM domain containing 3)
- LMNA (lamin A/C)
- LRRC7 (leucine rich repeat containing 7)
- MYH7 (myosin heavy chain 7)
- ST14 (ST14 transmembrane serine protease matriptase)
- SYNE1 (spectrin repeat containing nuclear envelope protein 1)
- SYNE2 (spectrin repeat containing nuclear envelope protein 2)
- TMEM43 (transmembrane protein 43)
- TOR1AIP1 (torsin 1A interacting protein 1)
- TRAF3 (TNF receptor associated factor 3)
- TRIM32 (tripartite motif containing 32)
- VCP (valosin containing protein)

Gene list: X-Linked Emery-Dreifuss Muscular Dystrophy
Link: https://www.disgenet.org/browser/0/1/0/C0751337
